Gene list: PMC6176282 F9
Species: Homo sapiens
Database: Enrichr library PFOCR Pathways 2023
Study: PMC6176282
Set type: genes read from a pathway figure of a published paper
Resource: https://pfocr.wikipathways.org/

Genes (12):
ATM, ATR, BAD, BAX, CASP3, CASP9, CDK2, COP1, MDM2, MYC, PTEN, TSC2
